Organism: Macaca mulatta
Source: Gene Ontology annotations
Aspect: molecular function
Evidence codes: IEA electronic annotation

Genes annotated directly (1):
- CTPS1 (CTP synthase 1): enables, IEA

GO term: histone H1N76/N77 asparagine deamidase activity
Catalysis of the reaction: histone H1 L-asparagine [positions 76 and 77] + H2O = histone H1 L-aspartate [positions 76 and 77] + NH4+.
Identifier: GO:0160264
Parent terms: is a histone H1 asparagine deamidase activity
